# RPS24

Organism: Homo sapiens
Source: Harmonizome dataset Pathway Commons Protein-Protein Interactions
Set type: interacting protein
Association: protein-protein associations from low-throughput or high-throughput protein-protein interaction data
Measurement: association by data aggregation

ribosomal protein S24. Ribosomes, the organelles that catalyze protein synthesis, consist of a small 40S subunit and a large 60S subunit. Together these subunits are composed of 4 RNA species and approximately 80 structurally distinct proteins. This gene encodes a ribosomal protein that is a component of the 40S subunit. The protein belongs to the S24E family of ribosomal proteins. It is located in the cytoplasm. Multiple transcript variants encoding different isoforms have been found for this gene. As is typical for genes encoding ribosomal proteins, there are multiple processed pseudogenes of this gene dispersed through the genome. Mutations in this gene result in Diamond-Blackfan anemia. [provided by RefSeq, Nov 2008] (NCBI Entrez Gene Database, 6229)

Genes (2063):
H2AC19 NACA SNRPF BANF1 NOL7 PPIE PRKACA EIF5B CELF1 IDS RPLP1 TFB2M COPA ZNFX1 RPL17 NOLC1 RPL23 KRT7 TRIM21 PSME3 PSMG2 MGME1 PPP1CC ZFR RAB5C
POLD3 EXOSC6 CYCS RBM8A RANBP1 H2AC12 EMD MNDA TANK ACTL6A MYO6 PSMD3 SACK1H CSE1L PFKP UBTF RFC5 HSPA1L EML4 ME2 VPS28 HSPE1 TENM3 NQO2 SNRPG
NOC3L APOB A1CF NAT10 DSC2 PARN PLRG1 TSLIG2 H2BC5 SMAP2 GAPDH SPTBN1 TK1 PRUNE2 SRSF12 CPT1A TIMM13 PRDX6 MOV10 NELFA CLIC5 APOBEC3C RPS6KA6 SLC1A3 EEF1D
MYO1C MAPK14 GSPT1 AHNAK GSN PPIA HMGB1 DCPH1 CLTC CCDC124 NUDT1 GARS1 UTP23 YTHDF2 EPN1 SRSF11 PURA DIMT1 PABPC4 MARK4 MCM3 RPS2 RPL8 ACAA1 DBT
PRDX2 MRTO4 POLG2 MTREX USP7 LDHA BAG6 POLR3A NPEPPS KARS1 PTK2 CAMKK2 SMARCAL1 GTF2I ANKFY1 IARS1 CUL4B PTCD1 SNRPB C19orf53 DYNC1I2 SPATS2L GUCY2F MRPS26 CHLSN
NEK9 ZC3H15 HADHB DDX27 COLGALT1 THRAP3 CCDC86 SEPTIN11 MAP1S DECR2 RSL1D1 LRRC47 THUMPD1 POLR3C RFC1 CCT2 GEMIN4 FERMT3 FN1 GTF3C2 ACP1 MAGOHB DTD1 CORO1B CSTF3
UBR4 PHGDH RPLP0 GNB4 PRPF3 TGM3 POLR1D TARS1 NSMAF KRT31 GRPEL1 LASP1 PDLIM5 TIAL1 GNB2 TFCP2 FLOT2 DNM1L PYCR3 DSC1 PSPC1 ARPC3 SERPINB2 PSMA4 POLR3B
KATNAL2 DHX38 FEN1 PLCB3 DNAJB11 SIPA1L2 KRT35 PSMA6 CPSF6 PKM DHX15 EPB41L2 CTNND1 ASNS SNRPD1 NCAPD3 SEPTIN2 POLR3D WDR5 DGAT2L7P POLR2B GTPBP10 CSNK1A1L RBM22 LMNA
HNRNPM DARS1 NCBP1 PDIA4 ACTN3 NELFCD MRPS2 MPP1 SON MICU1 TBKBP1 CDC42 H2BC11 KPNA2 CPNE1 STMN1 SEC11C NTN1 KPNB1 PGAM2 RRS1 VPS26A NUMA1 UTP14A PCCB
SF3A2 STK3 HUWE1 POLR1G FMR1 FNIP1 KRT2 RPL32 PA2G4 DDX39B TSLIG3B ISY1 PRDX1 TCP1 TTLL12 CRNKL1 PKLR RFC2 WBP2 METTL1 ATP5F1A SEC23B ACIN1 CLTA ALB
SERPINB13 PNISR SAR1A MRPL43 VIM TAGLN2 SF1 CNBP NMT1 CS RPL38 NFATC2IP IDH2 RPA3 S100A16 OLA1 DIAPH1 VTA1 LGMN TTBK2 SNU13 RNASE3 FLNA PIN1 DDX21
TUBB THAP11 TRA2A FCF1 HNF4A AGL ZNF510 PFN1 PIK3R1 SUB1 RPS5 ALYREF SERBP1 H3-3A RPS11 RPS15 ATP5PB CFL1 DDX5 MRPS14 ESF1 RPS27A MRPS16 POLR2H POLD2
DAP3 NBR1 PDCD6 UBL4A CALCOCO2 USP39 ASAH1 U2AF2 RPA2 LYPLA2 AUH SATB1 RPL21 TAF15 UBC SYCP2 POFUT2 BUD31 RAD50 DYNC1LI2 NOP56 RPS3A DEK DSG1 NRIP1
GTF3C3 GTPBP1 RPS6KA3 EPB41L1 COL8A1 PSMA3 PABPN1 PDXK CDSN ILK SCAP FASTKD2 ACTG2 CNP SLX9 LSM4 PUS7L PLOD1 STX4 TIMM44 KRT33B SERPINH1 ATP6V1B2 ALDH18A1 IGKV1-5
KRT9 MTHFD1 YTHDF1 BMP2K GNL3 PGD DHX9 IST1 MRPS22 DNAJB1 SMARCC1 CHCHD3 PKP1 NELFE EIF4G2 TNK1 PHF5A MATR3 APLF DCXR NUP155 ACLY PIK3R2 ARAP1 BMS1
SYNCRIP PIM1 MRPL22 VAPA RPS13 ITGB4 SHMT2 PARP2 MARK3 SEC24A PPIL4 SRPRB HSDL2 AIMP1 HPSE AGBL1 SLIRP TEX10 ATP5ME CSDE1 GLYR1 NFIA UNC80 EIF2A CCDC106
EIF3CL BCL2L2-PABPN1 PNN INTS1 FARSB CHTOP CRYBG1 PRXL2A UCK2 THOC6 CELF2 ESYT2 SMC4 FKBP4 PHB2 PYGB ATG4B PAICS H1-10 NUP205 HMGA1 LRRC59 RPL36 RBMS1 VCAM1
U2AF1 PIP4K2A PPID DDR1 DIS3L2 SMARCC2 IPO7 VDAC3 SSRP1 DNTTIP1 XAB2 AGFG1 KRT78 EIF3M ZC3HAV1 POLR1C PAFAH1B2 GAK RCC1 BROX MRPL1 SUPV3L1 MPG NARS2 CALR
CTCF ACOT13 PRKAR2A SMU1 EXOSC1 XPO1 RAMAC PFKL DAB2 RPF2 RRBP1 PKN2 HNRNPUL1 TRIM29 ACTR2 PTBP1 SF3B2 DHX37 POF1B HMGB2 BUB3 ATP9A PSMD12 PEG3 DNAH2
AQR SRPK2 EIF4E3 EIF4A3 SNRPA TOMM34 RSU1 CGGBP1 ELF1 EIF4H HMGB3 POTEE MRPS18C CGN HSPA8 DNAJC10 FERMT2 NISCH EIF2S1 PHB1 PSMB1 H2BC14 DECR1 SERPINB3 GEMIN5
IGHM MORF4L2 CAND1 PSMA2 RPL27A CD2AP SIRT7 UFL1 COPB1 HK2 TSLIG3C VCL PTRH1 PNKP RPS20 PRPS2 BPIFC NHP2 IDI1 KRT77 CDK4 MRPL48 AIFM1 MIF NDUFS1
EIF4E ACTA2 ATP5F1D MYL12B ACOT9 TBC1D2B NBPF8 LARS1 TFG AZI2 ATG16L1 EEF1A1 IK MYL4 EHHADH SIK3 MRPL18 TALDO1 GOLGB1 SNW1 C8orf33 ACTB PCCA COL17A1 INPP4B
PPIL1 POP5 MRPL49 EEA1 MSH3 ARG1 DDX6 HSPA6 SF3B4 DDB1 SRSF3 CTPS1 HRNR DARS2 TMED2 PUS7 RAP2B FUS RPL34 FER FOXK2 STK10 ZNF787 GCN1 MPP2
CLTB ACAD9 DNM2 TUT4 DNAAF4 THBS1 SF3B1 SART3 RPL10A DLGAP4 GSTO1 SRP9 MDH2 FGFBP1 TMEM109 ANXA6 HNRNPLL CHCHD2 GTF3C1 SEC31A CHCHD1 BZW1 SAR1B ALKBH5 HR
RNASEH1 FYTTD1 ERLIN1 RPS6KA4 RPL35 ZC3H4 WDR77 RPL37A PSMC5 ZC3H11A QARS KIF2A PACS1 PTK2B GSTK1 RPS17 RPS10 BAG2 CRKL RASAL3 PRKCI HSP90AB1 NUP188 SAFB2 RPS12
RPS26 EEF1G NPLOC4 ALKBH7 SET TNRC6B ACADM HNRNPH1 TUBB4B MARS1 DDX46 PSMD2 DHX36 RBM25 NIPSNAP2 MED4 C1QBP AKAP9 ATP5F1C PSMG1 H2BC1 YBX3 NUAK1 TRAP1 TRIM28
WDR18 EIF2AK2 RPL18A AP2S1 NOM1 TUBA1C MTHFD1L PATL1 ZNF638 CASC3 HNRNPDL TGM2 TPR CLNS1A MRPL3 RAB7A RAE1 CBS CORO1C BRI3BP RPL37 BCLAF1 ATP6V1G2 EIF5A2 SEC11A
TRIM25 SCAF4 MRPL16 G6PD TUBB3 MRPL20 COMT STOM METTL17 PSMB4 LARP4B AKR1C1 RPL36A CNOT1 MACROH2A1 RAB15 H2BC7 NDUFAF2 CCT7 MYO3B GPKOW PSMD6 MED1 EIF5A RCBTB1
RDX NDUFA5 CBX3 CLIC1 XPO5 RPS6KA1 DDX18 HBA2 UNC45A RPS6 COBLL1 MARCKS MRPS5 POLR2E LARP1B NUP153 EIF2S2 CLIC2 TXN TOP3A RBM10 DRG1 CHMP2A RBM42 TNK2
IGHG1 ZYX RCC2 FTO EPS15 GABARAPL2 CMAS SEPTIN9 KIDINS220 HARS1 RUVBL2 BZW2 S100A11 IMMT ATP1A2 PEG10 ERLIN2 ARHGEF2 PRMT1 SMN2 RAB33B MSI2 PIK3R3 H2BC26 KTN1
ESYT1 KCTD12 KRT6C DDB2 DLD PTGES3 GSK3B HEBP1 AAMP HNRNPL NARS1 NUP210 ADD1 IGF2BP2 MRPL44 MAPRE1 BCKDHA H1-4 RPS4Y1 SPCS1 GFAP CHERP GABARAPL1 CIRBP TPM3
MRPS23 ADAMTSL4 RPL15 UBE2M GMPPA CKB NOB1 KHSRP MRPS18B IQGAP1 ACTN4 LCK RPUSD2 RPL35A GRWD1 HSPB1 EIF2B2 RPL22 ZNF346 EIF4G1 DYNC2H1 EIF2B1 CAMK2D H2BC17 PRKRA
NXF1 ZCCHC3 TFPI SRSF10 PRPF31 HIP1R CCT6A PRH2 MED13 RAB11FIP5 PABPC1L EEF1B2 TOP2B PYCR2 GPC6 GANAB AFDN RCN2 ALDH9A1 FLOT1 PCBP3 CSTB NAP1L4 MELK UBE2N
EXOSC8 TJP2 SLC3A2 SMARCA4 RPL13A YWHAB LSM14B AURKB TMC1 GTPBP4 FDFT1 TIA1 EIF3H GALE DHX30 PSMC2 GLUD1 NELFB TLN1 COPG2 ABCD3 THYN1 IDH1 TNPO1 DDX41
HNRNPA0 STAT5B LIG3 RPL23A H3C15 RNH1 XRCC1 PCID2 SF3B3 PPIG FLCN GOLGA7 KANK2 DPY30 MCM4 SAMHD1 POLB RPS4X GVINP1 EIF3L GTF2E2 EEF1A1P5 NUDT21 AKAP8 LGALS7B
FAR1 DDX39A NAA15 LAD1 PPIH NIP7 RPL30 HBG2 MRPL12 SNRPC YWHAH EPRS1 SART1 RPL29 ECH1 MRPS27 SEC22B GOLGA2 H2AC20 EIF3F PSMA5 MAPK1 RPL31 VPS35 PRPF8
COPB2 KIFC1 CMYA5 CHD3 PSMC4 PRKCB RALYL SYK CCT3 HNRNPA1 EDC4 EEF1A2 METTL16 LUC7L BAG4 SNRPB2 HNRNPH2 SQSTM1 BYSL MYH9 HADHA TMEM214 MRPS21 H2BC13 RPUSD3
G3BP2 RPS19 GOLGA4 AHSA1 SPI1 NAPA RPP38 EPPK1 S100A9 ESRP2 RANBP6 PAIP2 H1-0 ATP5MG NME1 HNRNPU PIK3CB CDK3 HNRNPH3 HKDC1 PTBP3 CTSA SLC27A2 SARS1 MGMT
CUL1 PELP1 PAIP1 RPL10L SSR1 GDI2 IGHG2 RBBP7 BOLA2 DNAJA1 ITGA5 CLCF1 ARPC2 MOGS BRIX1 H2AC25 DLAT TNIK SMARCA5 PSMC3 HARS2 SREK1 RPS16 TARS2 ENO1
H2BC12 H2AC1 CBR3 MRPS7 SPRR1B PRRC2A ATP5PD PSMD1 DHX57 RBM28 FOXK1 ACTN1 HEBP2 PUM3 CENPV MPHOSPH10 GPI HNRNPA1L2 CBL TJP1 HEATR4 UTP3 PRKDC RBM47 NOP58
RBM4B IKBKE TMEM160 OXSR1 PPP2CA ACAT1 SCAF1 H1-5 MDN1 TUBA1B DNAJC7 NPM1 KLB NDUFA2 CAD HDAC1 RRP1 SCN1A PABPC3 PSMD4 MTDH IRS4 YTHDC2 ARID3B PABPC5
SRSF9 XRCC6 PSMA1 ANXA1 GYG1 RPS25 ATAD3A GPATCH4 GTF3C5 PGK1 PYM1 EGFR XRCC5 SRSF2 CHTF18 SF3B5 DDX20 KRT18 MRPL45 RPS23 UBE2NL DDX1 CAMK1D SERPINB12 HSPD1
H2BC9 ESR2 CYP4Z2P NIF3L1 ARF5 CDC5L WDR36 YWHAQ SMC2 TRMT61A IGF2BP3 TECR RPS18 CAPN1 RPA1 SCYL2 DAGLB TBK1 EED FLG TNPO2 ANKRD30B PSMD13 HNRNPCL1 UBA52
HNRNPAB DKC1 NOP16 RPL26L1 CHD4 H2BC18 PARP1 NME2 PLK1 VDAC1 PRPF4 SRSF1 CDC73 EIF4A1 MAP4K4 NUCLEOLIN MRPS15 H2BC21 KRT19 GTF3C4 EPB41L5 LIMA1 ISG20L2 RAC1 MRPL38
RUVBL1 EZR KRT76 EIF2S3 KIF2C ANP32A CDK2AP1 OGDH CPSF3 SLC7A6 WDR6 CHMP4B DDX47 PRKAG1 UPF1 SYNE1 ALDH1B1 NKRF DUT RBMXL2 KRT16 PUS1 AP2A2 NCOA7 PLS3
DHCR24 KRT6B DDX24 CTSG RANGAP1 TIMM50 PRKAB2 CWC15 TPM4 SRPK1 IPO5 GABARAP WDR26 CALD1 CRYZ AP3D1 LANCL1 H2AC6 PCNA RBM17 ZCCHC8 ALKBH2 CCT5 RFC4 EFTUD2
PCBP2 RPL27 HSP90B1 PRKCZ PRMT5 KRT8 DDOST SUPT4H1 PDHA1 ABT1 MRPL41 RBM3 HYOU1 MAP1B SFPQ TMED9 ZC3HAV1L DNAJC9 IMPDH2 NDUFV2 GNB3 RANBP2 ASCC2 ADAR PDCD10
RPL13 MSN ATG2A TRIM45 SYMPK RAB3GAP2 HS2ST1 IGF2R HSPH1 EIF6 SNRPA1 SGPL1 HNRNPK RAP2C NFKB2 PABPC1 SNAP23 HSD17B10 H2AJ DDX28 TDRD5 ANAPC5 PCBD1 POLD1 HSPG2
PPP2R2D PROSER2 NUFIP2 PRKAA1 STIP1 MRPL53 ZC3H13 IGF2BP1 RBBP6 FARP1 RTCA ARL2 NCOA3 AGO1 ARF1 ASB2 NQO1 TUBA3C HSPA7 H1-1 MARK2 LIN7C TMPO SRSF5 EXOSC10
BLVRB DIS3 PRPF38B CTTN ATP5PO CKAP4 H2AC14 SEC24C CCAR1 MSH2 RPS29 POP1 TOGARAM1 KRT14 BICD1 PDCD5 RAVER1 THOC2 ITSN2 PCMT1 EIF4G3 ASCC3 EIF3K LIN28B SF3A3
DCC DLST PCM1 NKAP MRPL15 TRMT112 DDX17 TOP1 RPL3L POP4 EIF3D LLGL2 EP400 RTCB RIBC2 FXR1 FUBP3 SLC25A3 GNL2 ZW10 SCAF11 RPL24 CCT4 SSBP1 PLEC
EBNA1BP2 STBD1 STRAP APC2 SUPT16H CNN2 LAMB2 RAB10 VARS1 DNMT1 DDX3X GUF1 CHM YES1 SMTN CDK5 RPL18 NUP88 APTX PNO1 KRT17 EXOSC9 MBL2 MCM5 CAPZA1
DRAP1 HDHD5 GAR1 PSMA7 PDIA6 KEAP1 TRMT2A CDC16 TOE1 FIS1 TPI1 HCFC1 CWF19L2 POTEF DHX29 MBNL1 CAVIN3 POLR2D GRSF1 HSD17B8 RPS19BP1 PRPF39 RPS28 CNN1 H2AC13
CUL3 RALY MRPL37 ASF1A NUP93 MDM2 USP10 DDX55 LSM2 HBG1 DBN1 TEFM GRB7 ACOT8 ACACA DYNLL1 RPTN RBMX TP53BP1 MPO MYH10 CSNK1A1 CAPZB VTN SIPA1
PAFAH1B3 ANXA7 SLTM HIP1 ASPH ETF1 DCD NSUN2 H4C6 PDCD6IP ZNF326 RAB35 GNB1 TMED10 GART MAGOH TCERG1 OTUB1 SRSF8 TKT STON2 YBX1 VPS45 MAP3K14 PI4KA
ILF3 SRSF6 TUBB6 TP53 PGAM5 PRPF19 DOK1 NAPG SMCHD1 EIF3C ACTC1 DPF2 CAVIN1 CD4 SMURF2 PSMD11 MAP4 EIF3E HLA-B RNF2 SEC61B SEPTIN7 KRT71 HNRNPUL2 GLA
INPPL1 HDAC2 DDX23 PDF CDK1 YTHDC1 PRKCD RPS27 LYAR LRRC15 NOC2L PSMC6 HPRT1 DNAH1 TUBA1A HCFC2 P4HB TARDBP SMC1A NSUN4 DHRS2 RARS1 CDH1 YWHAZ AP2A1
YWHAE TBL2 SNAP29 ARCN1 SLC2A1 TOX4 MRPS11 YBEY RAB1A VASP HEXIM1 RBM14 H2BC15 ATG7 PYCR1 TPM1 AHCY PDIA3 GPC4 PKN1 MRPL27 RBM26 NTPCR ETFA PLCD3
EXOSC2 PBXIP1 CLASP2 SNRPD2 DST INTS3 CPSF7 SHOC2 NUP214 PDPK1 ILF2 PRDX4 TRIP12 SERPINB4 LMNB1 WDFY3 HNRNPR PRP4K LAS1L SRM NOP14 TUFM HP1BP3 LCP1 KRT75
RAB11B TRA2B NOC4L HSPA1B ANK2 ST13 BCAP31 EPS15L1 MRPL11 H2AZ2 RBM19 MYBBP1A TCEANC2 RPL5 KCNH2 ARSB PIGK CUL2 MME LACTB HNRNPC GIGYF1 LSM14A TRIM56 RPS8
ECPAS XPA MEMO1 ZC2HC1A ZC3H14 MRPS12 LSM1 POLDIP3 KRT85 CAPNS1 ITGA4 LGALS3BP ARPC4 SRP14 CALML5 PPP2R1A TMX1 PICALM STRBP GYS1 ERH CKAP5 LARP4 PSMB2 POLR1A
LSM3 NECAP2 RPS9 API5 H3C2 IPO4 HBE1 MTFMT RXRB SDCBP RPL28 RNMT EIF3B SPR MYLK2 AKR7A2 CWC22 SLC25A6 HNRNPD SRPRA MRPS9 TSLIG3A PNPLA6 VDAC2 FKBP1A
DYNC1LI1 DUS3L NSRP1 KRT24 LDHB POLR2A ASF1B MARK1 KYAT3 LARP1 LRRC1 DBR1 RPS27L DTYMK LIN7A RPL12 CCDC9 TOP2A CSTA HEXIM2 AARS1 SND1 TSN MRPS34 LUC7L3
HNRNPA3 RPS4Y2 H2AC7 LSM12 COPS5 AGRN MRPL2 TRMT6 TRMT61B EIF1AX EMG1 MCM7 HSCB RPL3 MRPL13 HSP90AA1 RBM4 ZRANB2 EEF2 RMDN3 SRSF4 MAPK8 PTPN11 CHCHD2P9 CAP1
ACOX1 POLR3E UBL5 SNX3 PDAP1 MACF1 CLPB RAB39A PDHB SNRPE ABAT UBAP2L EPB41 OPA1 SMARCB1 AZGP1 ALDH2 HSPA4 VCP MRPS28 TTC9C MAP3K11 KRT82 NAA38 MYO1B
LLPH FAM91A1 TF POLG BUD23 SDHB MRE11 CYP2C8 ATG3 RPL6 SYNGAP1 NAP1L1 EIF3G MRPS31 RPL11 ACTR3 SIK2 UGDH LRBA ITGB1 ZFP91 RPSA PCBP1 ACO2 CCT8
HSD17B4 DDRGK1 MCCC2 BCAS2 PRKAB1 CRCP EIF3A ANKRD17 LSM6 QKI NUDC WDR1 MICU2 PHF3 EXOSC5 LAMA5 CSTF1 DSP PFN2 LSM7 POLRMT SDAD1 ALDH3A2 SUPT5H EIF5
ARID3A TUBA4A CPSF1 NUDT16L1 POU2F1 CFAP410 G3BP1 PPP1CA JUP FTSJ3 PUF60 ATIC MKI67 TGM1 ESR1 CPSF2 GRB2 PPP1R10 PGM2 LRPPRC NEFH MYL6 COPE NOP2 RPL19
SNRNP27 HDAC6 PTPN23 RBM15 PRKAG2 PES1 COXFA4 STAU1 RAC2 H2BC12L RPL7 SLC25A4 DNAJC13 RNPS1 MSH6 MVP PEBP1 GNAI2 EWSR1 TRAPPC3 MRPS17 ARHGEF1 SF3A1 SNRNP200 SDHA
PAH RFC3 NDUFA9 SMURF1 SPCS2 KRT3 ENO2 MRPL9 SEC23A BRD8 UTRN PATZ1 PRKCA NSDHL SAP18 ANXA2 TUBB1 H2BC3 DDX56 GM2A TYMS ATP2A2 GLRX3 PIK3CA RPL7L1
SLK RPL26 HMGA2 ARHGAP1 PTRH2 CTSD RACK1 SEC24B CAMK2G ACAD11 EXOSC7 STXBP3 KBTBD6 ADD3 HSPA5 TCOF1 RPLP2 CAT PPP3CB SSB LUZP2 DOK7 CDK2 RPL36AL RPS15A
AAK1 CWC27 TSR2 EXOSC4 KRT4 CLTCL1 RARS2 SCRIB DYNC1H1 MCCC1 KHDRBS1 PIK3R4 SRI WDR11 FBL HSP90AA2P NUSAP1 USP15 AURKA DDX54 FIP1L1 DSG4 GNAI3 PNP UBE2L3
PWP1 SPTAN1 GOLGA3 UBA5 PSMB5 MED17 RPS7 TUBB2A ULK3 YAE1 AGO2 KLF16 CNN3 HDLBP POLR3H CAMSAP3 IFI16 PPP2R2B MED12 PRKCSH PPA1 YARS1 FHOD1 MED27 POLR2I
MARCKSL1 MRPL23 PRDX3 GOT1 H1-2 TTN SRRM2 MTA2 S100A8 MRM1 SLC25A5 COA6 RBM27 H1-3 EPDR1 PAN2 EIF4B APOBEC3B AARD MLEC RAN KRI1 RECQL SNRPD3 GPRC5A
RTRAF STK4 DR1 IMP3 WDR62 MAGT1 CNDP2 ELAVL1 GTF2B ANP32B PKP3 PTCD3 H3-4 LLGL1 STK17B S100A10 LETM2 KRT10 HSPA9 PSMC1 CUL5 MIDEAS NOP9 PIP HNRNPF
RPL7A RPL4 FLG2 RPL14 LGALS1 TRIM24 RRP12 FBXO22 CDKN2AIP RBM12 DDX3Y VARS2 AIMP2 LONP1 POLR3F SRSF7 ABCF1 DAZAP1 POLR2C RAP1B AP2M1 PLOD3 PSMB3 SIN3A MYH14
CTNNB1 MED14 TFAM GEMIN2 SEC31B APEX1 F7 EIF3I MRPS35 PREPL SSR4 EIF2B4 TDP1 KRT5 ATF2 FLII ACTBL2 ITGAV GSTP1 PRKAA2 NUDT16 FASN HACD3 CSTF2 YARS2
NOA1 YWHAG MED16 REPIN1 HTATSF1 PRPH KRT73 QPCT IRGQ KRT6A KYNU EIF4A2 STK33 CACYBP ANXA4 RPL10 HAT1 SFN UTP18 PUM1 MRPL19 PCK2 RPP30 NME4 MCM6
PYGL DDX42 KRT13 KRT1 DHX16 CAPRIN1 CSNK2B YTHDF3 UHRF1 LUC7L2 PRPF6 RPL13AP3 VSIG8 HNRNPA2B1 SPCS3 PSIP1 ABCE1 SRRM1 CDC40 CWF19L1 MAZ RBBP4 PPL RPN2 LSG1
C18orf32 MYL12A RO60 SURF4 CCDC88C PSMB6 MRPS6 AP2B1 ERI1 RBM34 WDR45B CARM1 CMSS1 HSPA4L RBM39 NOP53 FLNC GSK3A PECR AMPD1 UBB RPS14 GMPS ARFGEF2 SLC25A1
LYZ SOX15 ARF6 NIPSNAP1 NONO GTF2E1 RBM43 H2AC4 AZU1 ALDOC NFKB1 RPN1 PXN COPG1 KCNAB2 ATP5F1B KRT80 ALDOA EEF1E1 MRPL40 SNRNP40 TFRC MED24 GP1BB FUBP1
TSR1 FLNB DHX8 CCDC59 MTPN XRN2 CCNT1 CSNK2A1 COA5 SNRNP70 RPS21 PSMD9 MED23 NHERF1 PBRM1 FSCN1 MCM2 TAF9 TBC1D15 NEDD4 AKAP1 PRRC2C NDUFS3 CANX SRRT
ARRB1 RPS3 KCNAB1 GDF15 EXOSC3 ATXN2L U2SURP KRT15 MYO18A FAM120A FAU MET DDX50

Link: http://www.ncbi.nlm.nih.gov/gene/6229
